# Fibular hypoplasia

Organism: Homo sapiens
Source: Human Phenotype Ontology gene annotations

Underdevelopment of the fibula.

Genes with this phenotype in their diseases (23):
- AFF3 (ALF transcription elongation factor 3): KINSSHIP syndrome (OMIM:619297, 12/16)
- AFF4 (ALF transcription elongation factor 4): Cognitive impairment-coarse facies-heart defects-obesity-pulmonary involvement-short stature-skeletal dysplasia syndrome (ORPHA:444077, occasional)
- AMER1 (APC membrane recruitment protein 1): osteopathia striata with cranial sclerosis (OMIM:300373)
- BHLHA9 (basic helix-loop-helix family member a9): Tibial aplasia-ectrodactyly syndrome (ORPHA:3329, occasional)
- BMPR1B (bone morphogenetic protein receptor type 1B): Acromesomelic dysplasia, Grebe type (ORPHA:2098, frequent)
- CEP120 (centrosomal protein 120): short-rib thoracic dysplasia 13 with or without polydactyly (OMIM:616300, 1/2)
- COL11A1 (collagen type XI alpha 1 chain): fibrochondrogenesis 1 (OMIM:228520)
- DYNC2H1 (dynein cytoplasmic 2 heavy chain 1): asphyxiating thoracic dystrophy 3 (OMIM:613091, occasional)
- EIF4A3 (eukaryotic translation initiation factor 4A3): Richieri Costa-Pereira syndrome (ORPHA:3102, frequent); Richieri Costa-Pereira syndrome (OMIM:268305, 23/24)
- FZD2 (frizzled class receptor 2): autosomal dominant omodysplasia (OMIM:164745, 1/2)
- GDF5 (growth differentiation factor 5): acromesomelic dysplasia 2A (OMIM:200700); acromesomelic dysplasia, Hunter-Thompson type (OMIM:201250, 20/20); Acromesomelic dysplasia, Grebe type (ORPHA:2098, frequent); 1 more
- GPC6 (glypican 6): autosomal recessive omodysplasia (OMIM:258315)
- IFT122 (intraflagellar transport 122): cranioectodermal dysplasia 1 (OMIM:218330)
- IFT140 (intraflagellar transport 140): Cranioectodermal dysplasia 5 (OMIM:621180, 2/2)
- INPPL1 (inositol polyphosphate phosphatase like 1): Schneckenbecken dysplasia (ORPHA:3144, very frequent)
- INTU (inturned planar cell polarity protein): short-rib thoracic dysplasia 20 with polydactyly (OMIM:617925, 2/2)
- MET (MET proto-oncogene, receptor tyrosine kinase): osteofibrous dysplasia (OMIM:607278, occasional)
- PTH1R (parathyroid hormone 1 receptor): Eiken syndrome (ORPHA:79106, frequent); Eiken syndrome (OMIM:600002)
- SF3B4 (splicing factor 3b subunit 4): Acrofacial dysostosis, Rodríguez type (ORPHA:1788, frequent)
- SHOX (SHOX homeobox): Leri-Weill dyschondrosteosis (OMIM:127300)
- SLC35D1 (solute carrier family 35 member D1): Schneckenbecken dysplasia (ORPHA:3144, very frequent)
- SMOC1 (SPARC related modular calcium binding 1): Microphthalmia with limb anomalies (ORPHA:1106, frequent); microphthalmia with limb anomalies (OMIM:206920, 2/4)
- SOX9 (SRY-box transcription factor 9): Campomelic dysplasia (ORPHA:140, very frequent); campomelic dysplasia (OMIM:114290, 1/5)

Genes in whose patients this phenotype was looked for and not seen (2):
- GDF5 : brachydactyly type A1C (OMIM:615072, 0/4)
- SHOX : Langer mesomelic dysplasia (OMIM:249700, 0/1)

Further genes annotated to more specific terms (3):
COG4, ATR, FLNA

Identifier: HP:0003038
Synonyms: Hypoplastic fibula; Short calf bone; Short fibula; Short fibulae
Parent terms: is a Short long bone; is a Aplasia/Hypoplasia of the fibula
Child terms with annotated genes: Rudimentary fibula (2); Hypoplasia of proximal fibula (2)
